MEP
Homo sapiens, xCell

Signature 1 from BLUEPRINT (14):
CDK4, HDC, LAPTM4B, ERG, RYR3, CRHBP, EPCAM, PAICS, MINPP1, GSTM5, HPGDS, PRG2, AHCY, CPA3

Signature 2 from BLUEPRINT (11):
LAPTM4B, CDK4, HPGDS, TCEAL4, HDC, EPCAM, POLE2, AHCY, CPA3, GSTM5, CRHBP

Signature 3 from BLUEPRINT (14):
- FAM124B (family with sequence similarity 124 member B)
- HPGDS (hematopoietic prostaglandin D synthase)
- RYR3 (ryanodine receptor 3)
- POLE2 (DNA polymerase epsilon 2, accessory subunit)
- BUB1B (BUB1 mitotic checkpoint serine/threonine kinase B)
- STIL (STIL centriolar assembly protein)
- PCLAF (PCNA clamp associated factor)
- SNX5 (sorting nexin 5)
- HDC (histidine decarboxylase)
- ERG (ETS transcription factor ERG)
- CPA3 (carboxypeptidase A3)
- ZFTA (zinc finger translocation associated)
- MRPL15 (mitochondrial ribosomal protein L15)
- CRHBP (corticotropin releasing hormone binding protein)

Signature 1 from HPCA (24):
RUVBL1, ACD, MTG1, UNG, PCCB, KEL, FXN, CTNNBL1, DCTPP1, SURF2, MRPS2, EXOSC5, MYL4, CHAF1B, ERAL1, HBD, PRG2, PNMT, TPSAB1, GATA1, RHAG, AIMP2, HPGDS, NAA80

Signature 2 from HPCA (27):
- MRPL28 (mitochondrial ribosomal protein L28)
- FBXO7 (F-box protein 7)
- FCER1A (Fc epsilon receptor Ia)
- AIMP2 (aminoacyl tRNA synthetase complex interacting multifunctional protein 2)
- MECR (mitochondrial trans-2-enoyl-CoA reductase)
- PNMT (phenylethanolamine N-methyltransferase)
- FXN (frataxin)
- TMED1 (transmembrane p24 trafficking protein 1)
- CHAF1B (chromatin assembly factor 1 subunit B)
- ACD (ACD shelterin complex subunit and telomerase recruitment factor)
- DDX41 (DEAD-box helicase 41)
- PCCB (propionyl-CoA carboxylase subunit beta)
- FMO1 (flavin containing dimethylaniline monoxygenase 1)
- MTG1 (mitochondrial ribosome associated GTPase 1)
- MRPS2 (mitochondrial ribosomal protein S2)
- DCTPP1 (dCTP pyrophosphatase 1)
- NTRK1 (neurotrophic receptor tyrosine kinase 1)
- EXOSC5 (exosome component 5)
- CFAP298 (cilia and flagella associated protein 298)
- CTNNBL1 (catenin beta like 1)
- HPGDS (hematopoietic prostaglandin D synthase)
- RUVBL1 (RuvB like AAA ATPase 1)
- UNG (uracil DNA glycosylase)
- KRT1 (keratin 1)
- IFRD2 (interferon related developmental regulator 2)
- NOL12 (nucleolar protein 12)
- ERAL1 (Era like 12S mitochondrial rRNA chaperone 1)

Signature 3 from HPCA (9):
- ACD (ACD shelterin complex subunit and telomerase recruitment factor)
- CTNNBL1 (catenin beta like 1)
- FXN (frataxin)
- HPGDS (hematopoietic prostaglandin D synthase)
- MRPS2 (mitochondrial ribosomal protein S2)
- NOL12 (nucleolar protein 12)
- PCCB (propionyl-CoA carboxylase subunit beta)
- PNMT (phenylethanolamine N-methyltransferase)
- TMED1 (transmembrane p24 trafficking protein 1)

Signature 1 from NOVERSHTERN (55):
- DDX1 (DEAD-box helicase 1)
- NOL10 (nucleolar protein 10)
- FXN (frataxin)
- WDR12 (WD repeat domain 12)
- FN3KRP (fructosamine 3 kinase related protein)
- PAK1IP1 (PAK1 interacting protein 1)
- NOP16 (NOP16 nucleolar protein)
- TSR1 (TSR1 ribosome maturation factor)
- DDX10 (DEAD-box helicase 10)
- MRTO4 (MRT4 homolog, ribosome maturation factor)
- BCCIP (BRCA2 and CDKN1A interacting protein)
- NUFIP1 (nuclear FMR1 interacting protein 1)
- GNL3 (G protein nucleolar 3)
- RUVBL1 (RuvB like AAA ATPase 1)
- ZKSCAN3 (zinc finger with KRAB and SCAN domains 3)
- SERBP1 (SERPINE1 mRNA binding protein 1)
- RRP15 (ribosomal RNA processing 15 homolog)
- LRPPRC (leucine rich pentatricopeptide repeat containing)
- PCCB (propionyl-CoA carboxylase subunit beta)
- MRPS2 (mitochondrial ribosomal protein S2)
- ITGA2B (integrin subunit alpha 2b)
- WDR43 (WD repeat domain 43)
- HNRNPAB (heterogeneous nuclear ribonucleoprotein A/B)
- LDB1 (LIM domain binding 1)
- VAPA (VAMP associated protein A)
- TIMM50 (translocase of inner mitochondrial membrane 50)
- MYO16 (myosin XVI)
- MED25 (mediator complex subunit 25)
- RPUSD2 (RNA pseudouridine synthase domain containing 2)
- RYR3 (ryanodine receptor 3)
- NUDC (nuclear distribution C, dynein complex regulator)
- FASTKD2 (FASTK mitochondrial RNA regulator 2)
- TRAP1 (TNF receptor associated protein 1)
- MLC1 (modulator of VRAC current 1)
- IFRD2 (interferon related developmental regulator 2)
- MRM1 (mitochondrial rRNA methyltransferase 1)
- ATIC (5-aminoimidazole-4-carboxamide ribonucleotide formyltransferase/IMP cyclohydrolase)
- BCS1L (BCS1 ubiquinol-cytochrome c reductase complex chaperone)
- NAA15 (N-alpha-acetyltransferase 15, NatA auxiliary subunit)
- OGFOD2 (2-oxoglutarate and iron dependent oxygenase domain containing 2)
- CARS2 (cysteinyl-tRNA synthetase 2, mitochondrial)
- PRMT3 (protein arginine methyltransferase 3)
- MKS1 (MKS transition zone complex subunit 1)
- TXNL1 (thioredoxin like 1)
- POLE2 (DNA polymerase epsilon 2, accessory subunit)
- KEAP1 (kelch like ECH associated protein 1)
- PSMG1 (proteasome assembly chaperone 1)
- CTNNBL1 (catenin beta like 1)
- GUF1 (GTP binding elongation factor GUF1)
- URB1 (URB1 ribosome biogenesis factor)
- ERAL1 (Era like 12S mitochondrial rRNA chaperone 1)
- PDCD11 (programmed cell death 11)
- PPRC1 (PPARG related coactivator 1)
- CDKN2AIP (CDKN2A interacting protein)
- CCT6A (chaperonin containing TCP1 subunit 6A)

Signature 2 from NOVERSHTERN (12):
- ACD (ACD shelterin complex subunit and telomerase recruitment factor)
- CA1 (carbonic anhydrase 1)
- COQ3 (coenzyme Q3, methyltransferase)
- CTNNBL1 (catenin beta like 1)
- FMO1 (flavin containing dimethylaniline monoxygenase 1)
- FXN (frataxin)
- HDC (histidine decarboxylase)
- HPGDS (hematopoietic prostaglandin D synthase)
- MRPS2 (mitochondrial ribosomal protein S2)
- NTRK1 (neurotrophic receptor tyrosine kinase 1)
- PNMT (phenylethanolamine N-methyltransferase)
- PRG2 (proteoglycan 2, pro eosinophil major basic protein)

Signature 3 from NOVERSHTERN (27):
DCTPP1 PCCB CTNNBL1 KRT1 RUVBL1 AIMP2 MRPL28 HPGDS FBXO7 EXOSC5 TMED1 ERAL1 ACD CHAF1B NTRK1 UNG MTG1 FXN MRPS2 DDX41 CFAP298 MECR PNMT FCER1A IFRD2
NOL12 FMO1
